# hsa-miR-548c-5p

Organism: Homo sapiens
Source: Harmonizome dataset TargetScan Predicted Nonconserved microRNA Targets
Set type: microRNA
Association: target gene-microRNA associations predicted using nonconserved miRNA seed sequences
Measurement: association by computational motif search

Genes (731):
SPDYE3, REG3G, PARD3, SF3A1, CCDC47, ACADL, AGTR1, CPSF2, ZNF792, TRAM1L1, NDUFA7, ZNF680, PARP4, ADAMTSL5, NR2C1, PIWIL3, STEAP4, XAGE2, MGARP, HNRNPA3, ADAM30, AP4E1, NOS2, UEVLD, MAVS,
F5, ZNF506, MFN1, RALA, CDK6, ADH5, ALG11, C3orf80, CLDN16, SMAD5, CHST7, CD163, C5orf24, EDIL3, RBBP8, MPHOSPH8, GULP1, NUP54, GSTCD, CD5L, COQ6, EFHC2, PRKG1, AK3, CDCA3,
AFDN, PRLR, CFAP44, SEC22C, SPDYE6, SLU7, SLC30A7, BTLA, PCDHB9, JAK2, NUP50, RO60, FAM221A, KIAA1586, ZNG1F, ZNG1E, ZNG1C, ZNG1B, ZNG1A, ZNF326, ATM, B3GALT5, ZDHHC2, ZNF124, RNF149,
BBS10, OPN1SW, CCNY, CABCOCO1, FCRL2, MEIOC, DONSON, SNX16, DEFA6, INSIG2, KL, CYBRD1, SPDYE1, SMC6, MARCHF6, HPGD, STIM2, FBXO33, TRUB1, RAD54B, GABPB1, MSANTD4, CLDN12, SYT11, IKBIP,
RAB27B, ZNF649, KREMEN1, ADIPOQ, MZT1, METTL6, RFC3, UTP3, NVL, ASB3, DRAM2, BRIX1, AKIRIN1, TMEM65, AQP3, C5orf22, MIPOL1, ING1, LRRC7, LIG3, GUCY1A1, LSM14A, CREB1, PHYHIPL, FGG,
INSIG1, CMPK2, RAPGEF4, FYB2, CYP3A7, THAP1, CACNB4, C1QTNF9, CCDC179, FGF12, CDCA4, MDFIC, PIWIL1, HERPUD1, MMUT, CPD, PCDH9, KIF20B, ADAMTSL3, CCSER1, AKAP11, CENPQ, PHOSPHO2-KLHL23, DNAJB4, TNFSF10,
RIOX2, KNSTRN, HOXD13, KLHL23, PRKACB, MYOZ2, STOML3, GRIK2, TTPA, ABI3BP, DDX46, MED29, LURAP1L, TNFRSF21, GOLGA7, CAMK4, PHF8, ORC5, SORCS1, DIPK1A, ZRANB2, RBM24, SACS, CLDN8, GTF3C3,
PTGR2, PRPF39, PAPLN, EVI2A, ZNF322P1, KRT222, SCML1, ECPAS, GPSM2, C10orf90, PCNP, ACAT2, NHLRC3, SESTD1, CAMLG, RGPD5, DNAH8, C21orf91, MIER1, FMO5, DPY19L4, TM6SF1, LIPA, CHST9, PLEKHA1,
LVRN, DIRC1, SANBR, SRP9, LYPD3, PAQR9, DHRS7, BTBD18, LRRC34, ZNF273, C3orf38, STEAP2, DUT, PABPC5, PAK1IP1, CLVS1, AIDA, DPYS, ZNF184, SOX7, CD9, GOLGA5, XPNPEP1, IQCJ, ZRANB3,
B3GALNT1, ZNF239, TMEM64, KRT28, PDLIM5, FAM50B, ZNF468, NRK, TNIP2, SPINK5, ANKRD26, MROH9, ZMYND11, PRKAG2, RAB39A, PDAP1, CDO1, ZNF80, ETNK1, CHSY3, SCARF1, IGF2BP3, HIPK1, USP48, RGPD8,
ACSL4, KRT24, OTUD5, CCDC137, TOMM20L, XCL2, CWC22, CDC14A, COMMD2, AP1AR, RGPD6, TVP23C, UGT2B7, VSIG1, EXPH5, STAP1, HNF4G, SLC22A10, SBF2, SCN7A, ARRDC4, SPACA1, GFPT1, MTA1, ABCA8,
BMERB1, C6orf118, ABCB11, CNTN5, N4BP2, PARD6G, PPIL6, ZNF23, PAFAH1B2, TDP2, CYP20A1, FAM20A, RAB3GAP2, BRWD1, KDM7A, SMARCE1, MTCP1, PROK2, FAM135A, SHISAL2B, DCK, ADAMDEC1, HLA-G, LACTB, SERPINB2,
NENF, CKAP4, PCMT1, ADSS2, SGTB, ZNF624, ERLIN2, GORASP2, GJB7, TWSG1, GPR160, TRIM15, EFCAB13, TMEM242, RNF128, ISM1, UNC45B, CEP83, THAP6, FDFT1, XCL1, SAV1, DCTN6, C9orf72, MTMR6,
RFPL2, NUGGC, SUPT3H, RNASEH2B, PHC3, GREB1, ZNF28, DNAJC10, PARP12, COL11A1, TPMT, MAIP1, ANKEF1, MACIR, TIAM2, MAPKAPK5, MARCHF7, MARCKS, IRF2BP2, ZNF736, PECR, ITGAM, MS4A12, TFDP3, CKS2,
SPDYE5, ENPP4, ATRX, CD109, SDC2, NMNAT1, PLEKHH2, TMX1, PRIMPOL, YPEL2, ADAM18, EPB41L5, IFNL1, RPS23, BOD1L1, RIMOC1, FAM111A, MIS18BP1, NRG4, CFAP210, FGFR1OP2, AKAP8, CCNB1, PARPBP, PPIC,
BTBD7, ALG10, HHEX, SOX30, SVIP, NUFIP1, L3HYPDH, FMNL2, MEX3D, DPY19L2, SLC6A4, LRRC37B, NCOR1, CFDP1, ZNF501, TRAM1, G3BP1, TBC1D32, NEDD1, ZFP91, DISC1, MTHFD1, TAT, MBIP, PCDH10,
STEEP1, PRKRA, NKAIN3, FAM161A, SCAMP1, VLDLR, TRIM36, TP53INP1, SKIL, HNRNPM, ERCC6L2, SCCPDH, PPP3R2, DCAF8L1, CSTF2T, FAM120C, PTPRG, CHIC2, C4orf33, MSH2, UBQLN2, PGAM1, ANKRD20A1, SASS6, DIAPH3,
TMEM69, MTFR1, PEX3, MTMR8, ZBTB11, LNX1, PSMC2, CLDND1, PRDM5, APLF, ZNRF2, SELENOP, ANKRD20A2P, TPRG1, CCL26, PPEF2, ECHDC1, PRDX6, FBXL3, ME2, DUS4L, KRT15, STAT1, PDCD5, GRM5,
HSF2BP, PYROXD1, RNF138, OXNAD1, TSNAX, MCIDAS, WNK3, LRRC75A, BPTF, DPH6, FAM174A, HEMGN, SHISA3, CYP7B1, SH3D19, ANKRD20A4P, CDV3, LINC02909, TCEAL4, MYLK4, TMEM258, PBK, ABCA12, ALDH3A2, WBP4,
SLC39A11, STX17, ZC3H11A, FAM114A2, POLI, GSDMA, CIP2A, SLC71A1, CSTB, SPOCK1, CSGALNACT2, KANSL2, TPM1, IL22RA2, VPS41, ERBB2, RBMX, PLAG1, NALCN, ZBED11, ACBD3, LRRC58, EPS8, SYNM, CBFB,
CLCC1, RNF111, PHLDA1, RFX7, HLTF, RFPL3, LRP2, ZNF572, CXCL11, WTAP, ARHGEF38, MSTN, PCDHB10, IRF8, THOC2, KRIT1, TMEM92, RTN4, LRRIQ4, SEMA3E, CANT1, NRCAM, TUSC1, TRIM2, EMP1,
CAGE1, FDXACB1, ARPC5, FGA, ZMYM1, WWP2, APOBEC3G, NPNT, ERG, MTX2, SNCA, PIGA, OIP5, ZCRB1, HPSE, CYSLTR2, NDC1, HECTD2, KCNC2, CA8, METTL15, RCN2, ASF1A, ATP11A, ZBTB20,
ZNF765, LIMS1, FOXJ3, FZD6, UGT8, SPATA6L, ZNF587B, PGAM4, ZNF627, PYHIN1, ZNHIT3, ERCC6L, KLRC3, GOPC, KIF15, SNX15, SNX14, JHY, AHCTF1, ZNF492, ZKSCAN7, G2E3, FMR1NB, TNFAIP8, CRIPT,
PREPL, METTL9, TMEM161B, ZNF814, OGN, ZNF280B, STK24, MSR1, RFTN2, PLPP6, ZKSCAN3, CLYBL, GTF2H3, SPHKAP, MRPL35, FNDC7, MAP3K20, OTUD6B, ELK3, FHIP1A, B3GALT2, GPR171, VWA8, APOL4, TMPRSS11F,
CCDC90B, EIF2AK2, HSPB8, PDE8B, CIRBP, P2RY1, CLEC2D, SLFN5, TRPC5, WDR82, SRSF3, ZNF117, PDE6D, DCAF13, DSC1, DHRS1, CCDC186, RAMAC, UTRN, NBEA, PRKAA2, PTPRC, HLA-A, RAD1, CLCN4,
PRPF4, OR4C11, FBXO28, TRIM37, TRIM9, GTF2H5, CAPN2, UGT1A10, NAALAD2, HEY1, SMIM3, TSN, OMA1, RPS6KA5, OCLN, TRMT13, GPR65, UBE2F, DUSP19, SGPP1, SBNO1, DCLK1, SLAIN1, UGT1A6, ADAMTS2,
FSIP1, ME1, EFCAB5, UGT1A9, CDY1, LRRN3, UGT1A8, UGT1A7, PLAGL2, PTPRR, SMIM10, UGT1A4, MAB21L3, ABCC4, RHPN2, UGT1A5, HDIP1, CDY1B, UGT1A3, UGT1A1, FOXN2, POLR1D, JUND, SERINC5, GASK1A,
SETD3, SMPX, ZNF148, TMEM167B, ZC3HAV1L, JADE1, RNF146, EFEMP1, PLEKHG4B, SMG1, CIMAP1A, SDHB, FRG2, CUL4A, PLPPR5, VTA1, PHRF1, DPP8, CELSR3, FRMD6, ATRN, ZDHHC13, ASZ1, LRAT, MRPL1,
TASOR, YY2, UBP1, EXTL2, AHSA2P, EPCIP, TLR7, ALG10B, RBM44, CHN1, MFSD6L, SEC22B, SEC24B, SYNJ2BP, AMFR, VDAC2, PURG, STK35, CEP97, DNAH12, SLC7A1, RTN1, GPM6B, EHMT1, GSPT2,
UFM1, SLC25A30, ATPSCKMT, PTPRE, RAD51AP1, SLC9A2

Link: http://www.targetscan.org/cgi-bin/targetscan/vert_70/targetscan.cgi?mirg=hsa-miR-548c-5p
